Gene set: HP_CYANOTIC_EPISODE
Species: Homo sapiens
Database: MSigDB 2026.2.Hs, Human Phenotype Ontology
Description: Cyanotic episode
Exact source: HP:0200048

Members (9):
PCDH19, SCN9A, GABRA1, PSAT1, SCN2A, SMAD4, GABRG2, SCN1A, SCN1B
